# outer membrane

Organism: Candida tropicalis MYA-3404
Source: Gene Ontology annotations
Aspect: cellular component
Evidence codes: IEA electronic annotation

The external membrane of Gram-negative bacteria or certain organelles such as mitochondria and chloroplasts; freely permeable to most ions and metabolites.

Genes annotated directly (3):
- RCT1 (Rct1p): located in, IEA
- SAM50 (SAM complex subunit): located in, IEA
- SAM51 (Sam51p): located in, IEA

Further genes annotated to more specific terms (12):
- CTRG_04392 (ERMES complex Ca(2+)-binding regulatory GTPase)
- CTRG_04568 (uncharacterized protein)
- CTRG_05860 (uncharacterized protein)
- MDM34 (ERMES complex subunit)
- MIM1 (Mim1p)
- POR1 (porin)
- SAM37 (SAM complex subunit)
- TOM20 (Tom20p)
- TOM22 (Tom22p)
- TOM40 (Tom40p)
- TOM7 (Tom7p)
- YDJ1 (type I HSP40 co-chaperone)

Identifier: GO:0019867
Parent terms: is a membrane
Child terms with annotated genes: cell outer membrane (2); organelle outer membrane (10)
